STIM2
Homo sapiens, miEAA, NPInter mature

microRNAs (3):
hsa-miR-31-5p, hsa-miR-874-3p, hsa-miR-877-3p
